Set: De Toni-Debre-Fanconi Syndrome
Species: Homo sapiens
Database: Enrichr library DisGeNET
Set type: genes associated with a disease
Resource: https://www.disgenet.org

Genes (9):
- SLC34A1 (solute carrier family 34 member 1)
- OCRL (OCRL inositol polyphosphate-5-phosphatase)
- EHHADH (enoyl-CoA hydratase and 3-hydroxyacyl CoA dehydrogenase)
- SLC2A2 (solute carrier family 2 member 2)
- ABCC4 (ATP binding cassette subfamily C member 4 (PEL blood group))
- GPX3 (glutathione peroxidase 3)
- HNF4A (hepatocyte nuclear factor 4 alpha)
- ABCC2 (ATP binding cassette subfamily C member 2)
- LRP2 (LDL receptor related protein 2)
